Set: Echovirus E17 2C
Species: Homo sapiens
Database: Enrichr library Virus-Host PPI P-HIPSTer 2020
Set type: human proteins that interact, or are predicted to interact, with a virus or viral protein
Resource: http://phipster.org/

Genes (34):
- ASB18 (ankyrin repeat and SOCS box containing 18)
- ATM (ATM serine/threonine kinase)
- BRCA1 (BRCA1 DNA repair associated)
- CD55 (CD55 molecule (Cromer blood group))
- CDKN2A (cyclin dependent kinase inhibitor 2A)
- CXADR (CXADR cell adhesion molecule)
- FN1 (fibronectin 1)
- GRB2 (growth factor receptor bound protein 2)
- INVS (inversin)
- PAICS (phosphoribosylaminoimidazole carboxylase and phosphoribosylaminoimidazolesuccinocarboxamide synthase)
- POTEH (POTE ankyrin domain family member H)
- POTEM (POTE ankyrin domain family member M)
- PSMC1 (proteasome 26S subunit, ATPase 1)
- PSMC2 (proteasome 26S subunit, ATPase 2)
- PSMC4 (proteasome 26S subunit, ATPase 4)
- PSMC6 (proteasome 26S subunit, ATPase 6)
- RAD23B (RAD23 nucleotide excision repair protein B)
- SFN (stratifin)
- SRC (SRC proto-oncogene, non-receptor tyrosine kinase)
- STAT1 (signal transducer and activator of transcription 1)
- STAT3 (signal transducer and activator of transcription 3)
- TAP2 (transporter 2, ATP binding cassette subfamily B member)
- TERF1 (telomeric repeat binding factor 1)
- TERF2 (telomeric repeat binding factor 2)
- TK1 (thymidine kinase 1)
- UBC (ubiquitin C)
- UBD (ubiquitin like modifier D)
- VCP (valosin containing protein)
- YWHAB (tyrosine 3-monooxygenase/tryptophan 5-monooxygenase activation protein beta)
- YWHAE (tyrosine 3-monooxygenase/tryptophan 5-monooxygenase activation protein epsilon)
- YWHAG (tyrosine 3-monooxygenase/tryptophan 5-monooxygenase activation protein gamma)
- YWHAH (tyrosine 3-monooxygenase/tryptophan 5-monooxygenase activation protein eta)
- YWHAQ (tyrosine 3-monooxygenase/tryptophan 5-monooxygenase activation protein theta)
- YWHAZ (tyrosine 3-monooxygenase/tryptophan 5-monooxygenase activation protein zeta)
